Organism: Mus musculus
Source: RegNetwork

Targets (18):
Eif4g1, Crebbp, Cnot10, Foxp3, Cnot1, Dcp1a, Nanos2, Cnot11, Cnot9, Pabpc1, Cnot7, Cnot8, Eif4e, Cnot6, Cnot4, Cnot6l, Cnot2, Cnot12

Regulator: Cnot3 (CCR4-NOT transcription complex, subunit 3)
